Organism: Homo sapiens
Source: ChEA3 tissue library, other lower GI
Content: genes co-expressed with the factor in samples of this tissue

Co-expressed genes (299):
FOXC1, ASNS, GRIN2A, FOXD1, CYP2U1, HOXA1, IDS, ALPK2, CDK15, SCD, SYS1-DBNDD2, TMED7-TICAM2, KPNA6, CDH2, PCDHGB5, CDC42EP3, TBCE, OR1F1, TNFRSF10D, SLC7A11, AC093616.4, SLC7A5, BEND3P1, ANKRD40, UBE2V1,
NXPH4, CASTOR2, MCMDC2, LRRC37A15P, L1CAM, SCN8A, SSPN, SH3BP5, ANXA8, SERPINB8, GJA5, RP4-631H13.6, GAL3ST2, FADS1, DPY19L2P5, STAM, ASS1P12, DDIT4L, FMN2, FBXW8, GPR137B, AC104389.32, PATL1, RP11-735A19.2, FAM220A,
ACBD3, ULBP2, ERMAP, APBA1, KIAA1549L, BDNF, ACTG1P3, EYA4, FIGN, RP11-134E15.1, DUXAP8, ZKSCAN2, TMEM209, CSNK2A1, CTC-459F4.6, UPK1A, DRAM1, AC090774.2, LARP6, HNRNPA1P66, RP11-335G20.7, PAGE2, TXNRD1, COCH, AC009238.8,
CTD-2008P7.6, JAKMIP3, RP13-254B10.1, PNOC, RUNX2, GLUD1P3, CTTNBP2NL, IGFL1P1, AC254944.1, PTPRQ, PIP4P2, TPTE2, MYO1H, MYO5A, KAZN, TGM4, DLX2, AC009237.16, HCG9P5, RCAN3, PRIM2, BDKRB2, BAG3, MTND1P11, CLSTN2,
MICB, AMZ1, PCDHGA1, ARL2BP, PRAMEF8, C3orf38, MRPS31P4, LRIF1, KRAS, GPR158, ZNF778, SRGAP2, OR8A1, HOXA7, RP11-554D14.4, DUXAP9, TRBV7-8, ELOA, RP11-480D4.4, SCRN1, CCDC192, PRDM2, AC011999.1, KRT6A, ZNRF2P2,
ATF7, ZC3H12B, ST7, AC093724.2, HMGN1P2, RP11-456N14.6, RP11-472I20.6, RIOX1, GAPDHS, GLIS3, H2BC12, CTC-471F3.5, USP10, ARK2N, KCNN2, FOLR3, SCAMP1, AKIRIN2, CSNK1G1, RP11-10K17.3, PRDM13, PABPC1L2A, C1QTNF9B, AL078584.1, CDK2AP1,
RP11-548K12.4, FOXE1, TRBV7-4, OR8T1P, AL034550.1, CENPN, MAGEA12, RP11-520B13.8, TRBV5-4, PDPK2P, HDAC9, RP11-611O2.3, RP11-746M1.2, TRIM53AP, ELSPBP1, RP11-108F13.2, NUPR2, FRMD5, YTHDF3, TRIM43, SEC22B, TRPA1, RP11-50E11.2, TRIM53CP, NT5C1B,
CDH6, RP11-598P20.3, ZFP41, SPAAR, CPA4, H2BW1, LL22NC03-80A10.6, RPL31P61, RP11-529A4.4, ZNF619P1, CLDN34, CTD-2116N17.1, SELENON, RASSF8, SNRPCP13, TFRC, RP11-570J4.1, KCTD21, AC055876.1, GREP1, YWHAEP1, MAGEA11, DCP1A, RP11-132M7.2, SMURF2,
MARCHF4, MTND2P23, FGF14, RP1-283E3.4, SSX2, RASGRF2, CDR1, CLCN6, FLG, BX004987.1, CPSF1P1, RPL23AP87, C3orf80, KRT80, RP11-874G11.1, RP11-404P21.9, RP13-210D15.9, WNT2B, TRIM53BP, MID1, TENT5D, CYP2G1P, RP11-318K12.3, MTHFD1L, PDPR,
TRIM43B, LINC03124, KRT75, HOXC13, SSX1, TRIM51BP, GS1-259H13.13, GRIN2B, TRIM49C, PRAMEF34P, GOLM2, RPS10P5, MAGEC1, CLDN16, IGFL1, OR2T3, TRIM49, RNASE4, ANKRD18DP, AC092835.2, RPL38P3, RPSAP41, MAGEC2, SHC3, HDX,
TSLP, RP11-27I1.4, LRRC37A6P, LEUTX, AJUBA, AC007326.1, OGFRL1, LRTM3, R3HDM2, PRAMEF12, GJA8, FBXW10B, MYADML2, TMEM254, RP3-511B24.5, CRIPTOP7, GARS1, PRAMEF2, SPDYE12, PFN1P6, RP11-55J15.2, GPR61, CTD-2127O16.2, RP11-266K4.1, HNRNPA1P59,
NTF3, CCPG1, GALNT2, KRT8P46, ANKRD62P1, DLX4, RP11-453E17.3, RPS21P4, RP11-368M16.7, OR52V1P, RP11-330M2.4, TRIB3, ANXA8L1, RAB40AL, MRPL35P2, PLGLB2, UBTFL3, KLF17P2, HMGN1P17, SPOCK2, BEND3, LRRN4, AC090958.5, KIRREL1

Transcription factor: TFAP2A (transcription factor AP-2 alpha)
